Relations of Homo sapiens SYT5 in MSigDB transcription factor motif sets, through Pathway Commons

SYT5 has its expression controlled by ELK1; ETS1; GABPA; GABPB1; GABPB2; POU6F1; RFX1; SP1; ZEB1.